# ABpraap

Organism: Caenorhabditis elegans
Source: Alliance of Genome Resources curated wild-type expression

embryonic cell

Genes expressed here (4):
- elt-6 (Transcription factor elt-6): (Nematoda Life Stage, in situ reporter) PMID:11532911
- ten-1 (EGF-like domain-containing protein;Teneurin-1;Tox-GHH domain-containing protein): (Nematoda Life Stage, in situ reporter) PMID:15936327
- pes-1 (Forkhead box protein pes-1): (Nematoda Life Stage, in situ reporter) PMID:8162851
- egl-18 (Putative transcription factor egl-18): (Nematoda Life Stage, in situ reporter) PMID:11532911

Identifier: WBbt:0006548
Parent terms: is a embryonic cell
